epidermal nevus
Homo sapiens, DISEASES (Jensen lab), knowledge channel; confidence from 1 to 5

A skin disease characterized by localized epidermal thickening with hyperpigmentation that develops at or shortly after birth.

Identifier: DOID:0111162
Synonyms: epidermal naevus; nonepidermolytic keratinocytic nevus
Parent terms: is a skin disease; is a Nevus

Genes annotated directly: confidence 5, MedlinePlus (6):
- FGFR2 (fibroblast growth factor receptor 2)
- PIK3CA (phosphatidylinositol-4,5-bisphosphate 3-kinase catalytic subunit alpha)
- NRAS (NRAS proto-oncogene, GTPase)
- HRAS (HRas proto-oncogene, GTPase)
- KRAS (KRas proto-oncogene, GTPase)
- FGFR3 (fibroblast growth factor receptor 3)
